PMC2921989__F2
Homo sapiens, Harmonizome dataset PFOCR Pathway Figure Associations 2023

Regulation of Energy Metabolism and the IGF-1/mTOR Pathways by the p53 Protein (Pathway Figure Optical Character Recognition, )

Study: PMC2921989
Link: https://pfocr.wikipathways.org/figures/PMC2921989__F2.html
Set type: pathway

Genes (7):
- BAX (BCL2 associated X, apoptosis regulator)
- IGF1 (insulin like growth factor 1)
- IGFBP3 (insulin like growth factor binding protein 3)
- MDM2 (MDM2 proto-oncogene)
- PDK1 (pyruvate dehydrogenase kinase 1)
- PDK2 (pyruvate dehydrogenase kinase 2)
- RHEB (Ras homolog, mTORC1 binding)
